# abnormal ear pigmentation

Organism: Mus musculus (genes given as human orthologs)
Source: Harmonizome dataset MPO Gene-Phenotype Associations
Set type: phenotype
Association: gene-phenotype associations from phenotyping studies of knockout mice
Measurement: association by various assays depending on phenotype

anomaly in the coloration of the skin of the outer ear due to changes in the amount, shape, or distribution of cells producing pigment (Mammalian Phenotype Ontology, MP_0000015)

Genes (21):
- GNAQ (G protein subunit alpha q)
- POLH (DNA polymerase eta)
- MITF (melanocyte inducing transcription factor)
- MC1R (melanocortin 1 receptor)
- RPL27A (ribosomal protein L27a)
- LYST (lysosomal trafficking regulator)
- BLOC1S3 (biogenesis of lysosomal organelles complex 1 subunit 3)
- HPS6 (HPS6 biogenesis of lysosomal organelles complex 2 subunit 3)
- GNA11 (G protein subunit alpha 11)
- HPS4 (HPS4 biogenesis of lysosomal organelles complex 3 subunit 2)
- OCA2 (OCA2 melanosomal transmembrane protein)
- KIT (KIT proto-oncogene, receptor tyrosine kinase)
- MYO5A (myosin VA)
- ACD (ACD shelterin complex subunit and telomerase recruitment factor)
- AP3B1 (adaptor related protein complex 3 subunit beta 1)
- SLC24A5 (solute carrier family 24 member 5)
- KITLG (KIT ligand)
- KRT2 (keratin 2)
- CBL (Cbl proto-oncogene)
- HPS1 (HPS1 biogenesis of lysosomal organelles complex 3 subunit 1)
- HPS5 (HPS5 biogenesis of lysosomal organelles complex 2 subunit 2)

Link: http://www.informatics.jax.org/searches/Phat.cgi?id=MP:0000015
